Structure: ABplpaaaap
Species: Caenorhabditis elegans
Database: WormBase anatomy annotations
Description: embryonic cell
Identifier: WBbt:0006528
Parent terms: is a embryonic cell

Genes expressed here (7):
- ceh-6 (Homeobox protein ceh-6): WBPaper00040986 | enriched, WBPaper00061340
- egl-18 (Putative transcription factor egl-18): WBPaper00004833
- elt-6 (Transcription factor elt-6): WBPaper00004833
- hcp-3 (Histone H3-like centromeric protein hcp-3): enriched, WBPaper00061340 | uncertain, WBPaper00005281
- hlh-16 (BHLH domain-containing protein): WBPaper00040986 | enriched, WBPaper00061340
- nhr-2 (Nuclear hormone receptor family member nhr-2): uncertain, WBPaper00002779
- ten-1 (EGF-like domain-containing protein;Teneurin-1;Tox-GHH domain-containing protein): WBPaper00025239

Genes expressed here: WBPaper00040986 (6):
ceh-41, dsl-1, F21D5.9, lsy-27, pbrm-1, zip-8

Genes expressed here: enriched, WBPaper00061340 (297):
aagr-2, aakg-1, acin-1, act-4, adt-1, aip-1, algn-8, ari-2, art-1, attf-2, atz-1, B0228.1, B0495.5, bath-10, bath-13, bed-2, bmk-1, bub-1, C01G10.10, C06A8.6, C06E7.4, C07D10.5, C08F1.10, C09G4.4, C12D5.4,
C16C10.13, C16C8.10, C17E4.20, C24F3.2, C24H12.1, C29F7.3, C29F9.12, C32H11.7, C35E7.5, C38D9.2, C42C1.12, C46F11.5, C46H3.2, C50E3.13, C54G4.9, C56E6.4, cav-1, cdc-14, cdc-48.1, cdh-1, cdk-1, cdk-11.1, cec-3, ced-10, ced-8,
ced-9, ceh-27, ceh-37, ces-2, cest-17, cfp-1, citk-1, ckb-1, cmt-1, col-180, com-1, cpna-3, ctf-18, cutl-16, cutl-20, cutl-29, cutl-3, cyk-4, D1046.18, ddr-2, dep-1, dex-1, drh-3, drsh-1, dsh-2,
ecps-1, eftu-2, egrh-3, emr-1, epg-2, ess-2, F02D10.6, F02D8.4, F07F6.7, F09G2.8, F10E9.7, F14H12.3, F15A4.2, F18A1.1, F21D5.6, F28H1.1, F28H1.5, F31A3.5, F36H5.13, F36H5.4, F42A6.6, F43G9.21, F44E5.5, F45E10.2, F53A10.2,
F53B3.5, F53C3.7, F54D5.5, F54H12.5, F55C9.14, F56F4.3, F56H9.2, F58H1.7, farl-11, fbxb-101, fbxb-107, fbxb-15, fbxb-45, fbxb-53, fbxb-56, fbxb-66, fbxb-7, fbxb-81, fbxb-93, fbxc-40, fbxc-52, fbxl-5, fezf-1, fipp-1, fnta-1,
fzy-1, gadr-3, gmn-1, gpa-9, grd-7, gtf-2H1, gtnt-31, hcf-1, hil-2, his-67, hlh-14, hmg-1.1, hmg-1.2, hpl-2, hrpa-1, hse-5, hst-2, htz-1, ifbp-1, igcm-3, ints-11, ints-9, inx-3, irx-1, jmjd-3.2,
K02B12.2, K02E7.7, K04C1.2, K05C4.7, K06A1.2, K07C11.7, K07F5.16, K12B6.11, kbp-3, klp-18, knl-2, leo-1, let-23, let-4, lgc-27, lin-37, lin-9, lir-1, lit-1, lron-11, lrr-1, lsy-2, ltd-1, M03B6.4, M03C11.6,
madd-2, mig-22, mix-1, mnr-1, mog-2, nas-4, ncam-1, ncbp-1, nex-2, nhr-25, nosr-1, npl-4.1, npp-12, npp-3, nrde-1, nssp-55, nsy-1, orc-3, osta-2, paf-2, paqr-2, pcaf-1, pch-2, pdi-2, pgap-3,
pik-1, pipp-4P, pkc-3, plk-1, pmk-1, pole-2, popl-5, prdx-2, prp-19, prp-39, prx-11, ptrg-1, R04E5.9, R05D3.8, R07E4.5, R09A8.5, R10E12.2, R119.5, rabr-1, rga-4, rib-2, rig-4, sago-1, sam-10, sas-1,
sdz-13, shn-1, ska-1, skr-15, skr-19, skr-21, sld-5, sli-1, smn-1, smu-1, snrp-200, spo-11, spp-24, sre-36, srlf-31, srw-95, sto-1, str-47, suf-1, swd-2.2, sws-1, swsn-2.2, sys-1, T04D1.2, T05H4.11,
T07C4.12, T19B4.5, T21C12.8, T24A6.1, T28B8.1, T28D9.1, tads-1, taf-2, taf-7.1, taf-7.2, tag-342, tbc-14, tbx-40, thn-1, tiar-2, tir-1, toe-2, trpp-5, tsp-1, tsp-9, ttx-1, txbp-3, ubc-1, unc-101, unc-130,
unc-33, vab-2, W03F9.2, W04A8.1, W06A11.4, W10D9.1, wdr-5.3, Y17G7B.21, Y22D7AL.6, Y51H7C.13, Y60A3A.16, Y66D12A.8, Y69A2AR.1, ZC204.14, zfr-1, zim-2, ZK616.2, ZK637.14, znf-598, ztf-13, ztf-22, ztf-29
